# Regulation of Postsynapse Organization (GO:0099175)

Organism: Homo sapiens
Source: Enrichr library GO Biological Process 2026
Set type: genes annotated to a Gene Ontology biological process
Resource: http://www.geneontology.org/

Genes (36):
ABHD17A, ABHD17B, ABHD17C, ABI2, ABI3, APP, ARC, ARHGAP22, ARHGAP32, ARHGAP33, ARHGAP44, CDK5, CDK5R1, CDKL5, CFL1, CPEB3, CYFIP2, DOCK1, EPHA4, FCGR2B, HOMER1, IL1RAPL1, KIF1A, LRRK2, LZTS3,
PDLIM5, PPFIA2, RHOG, SHANK3, SIPA1L1, SRCIN1, TANC1, TANC2, VPS35, WNT5A, ZDHHC15
